Fibroblast growth factor receptor (FGFR)
Therapeutic Target Database, successful target

Synonyms: FGF receptor

Drugs by highest clinical status
Approved: Futibatinib (antagonist); Infigratinib (inhibitor); Erdafitinib (inhibitor)
Phase 4: HIF-1alpha (antagonist)
Phase 3: ARQ-087 (antagonist)
Phase 2/3: AZD4547 (inhibitor)
Phase 2: BAY1163877 (antagonist); ICP-192; Debio 1347 (modulator)
Phase 1: PRN1371 (inhibitor)
Investigative: SU5403 (antagonist); SU4984 (antagonist); ARO 087 (modulator); PD173074 (antagonist)
